Structure: ray 1
Species: Caenorhabditis elegans
Database: WormBase anatomy annotations
Description: male sensory organ, most anterior.
Identifier: WBbt:0006942
Parent terms: is a ray
Child terms with annotated genes: ray 1 right (62); ray 1 left (62)

Genes expressed here (1):
- seb-3 (G_PROTEIN_RECEP_F2_4 domain-containing protein): WBPaper00049735

Further genes annotated to more specific terms (62):
- bbs-5 (BBSome complex member bbs-5)
- rcan-1 (Calcipressin-like protein)
- ces-2 (Transcription factor ces-2)
- bas-1 (Aromatic-L-amino-acid decarboxylase)
- eat-20 (Abnormal pharyngeal pumping eat-20)
- sop-3 (Mediator complex subunit 1;Mediator of RNA polymerase II transcription subunit 1.1)
- flp-17 (FMRF-Like Peptide)
- ceh-13 (Homeobox protein ceh-13)
- egl-2 (Potassium voltage-gated channel protein eag)
- ins-2 (putative insulin-like peptide beta-type 2)
- cwp-4 (Coexpressed With Polycystins)
- ida-1 (Receptor-type tyrosine-protein phosphatase-like ida-1)
- mab-7 (Protein male abnormal 7)
- mab-20 (Semaphorin-2A)
- nphp-1 (Nephrocystin-1-like protein)
- bbs-1 (BBSome complex member BBS1)
- flp-5 (GAKFIRF-amide)
- atp-2 (ATP synthase subunit beta, mitochondrial)
- AH6.3 (uncharacterized protein)
- arl-13 (ADP-ribosylation factor-like protein 13B)
- sin-3 (Paired amphipathic helix protein sin-3)
- mab-3 (Protein male abnormal 3)
- flp-12 (FMRF-Like Peptide)
- che-13 (Intraflagellar transport protein che-13)
- aptf-4 (Transcription factor aptf-4)
- osm-5 (Intraflagellar transport protein 88 homolog)
- mab-23 (DM domain-containing protein mab-23)
- unc-103 (Cyclic nucleotide-binding domain-containing protein;Potassium voltage-gated channel unc-103)
- ram-5 (ZP domain-containing protein)
- klp-6 (Kinesin-like protein)
- mec-6 (Mechanosensory abnormality protein 6)
- dmd-3 (Doublesex- and mab-3-related transcription factor dmd-3)
- cwp-1 (uncharacterized protein)
- cwp-3 (Coexpressed With Polycystins)
- mab-21 (Protein male abnormal 21)
- bbs-2 (BBSome complex member bbs-2)
- ldb-1 (LIM domain-binding protein 1;LIM interaction domain-containing protein)
- che-2 (WD_REPEATS_REGION domain-containing protein)
- twk-9 (Potassium channel domain-containing protein;TWiK family of potassium channels protein 9)
- arl-6 (ADP-ribosylation factor-like protein 6)
- bbs-8 (Tetratricopeptide repeat protein 8)
- srw-140 (G-protein coupled receptors family 1 profile domain-containing protein)
- hlh-10 (Helix-loop-helix protein 10)
- unc-130 (Forkhead box protein unc-130)
- egl-46 (Transcription factor egl-46)
- nhr-22 (Nuclear hormone receptor family member nhr-22)
- lov-1 (Location of vulva defective 1)
- osm-9 (Ion transport domain-containing protein)
- osm-12 (BBSome complex member bbs-7)
- hsp-43 (SHSP domain-containing protein)
- tbb-4 (Tubulin beta-4 chain)
- unc-18 (Acetylcholine regulator unc-18)
- chn-1 (E3 ubiquitin-protein ligase CHIP)
- pkd-2 (Polycystin-2)
- stam-1 (Signal transducing adapter molecule 1)
- cho-1 (High-affinity choline transporter 1)
- eff-1 (Protein kinase domain-containing protein)
- cwp-5 (Coexpressed With Polycystins)
- cwp-2 (uncharacterized protein)
- unc-17 (Vesicular acetylcholine transporter unc-17)
- nphp-4 (uncharacterized protein)
- ceh-48 (One cut domain family member)
